# ITCH-IT1

Organism: Homo sapiens
Source: Enrichr library lncHUB lncRNA Co-Expression
Set type: genes whose expression correlates most with the named gene across public RNA-seq samples
Resource: https://amp.pharm.mssm.edu/lnchub/

Genes (100):
- OCLM
- SPDYE2B (speedy/RINGO cell cycle regulator family member E2B)
- INO80D (INO80 complex subunit D)
- SHPRH (SNF2 histone linker PHD RING helicase)
- SPDYE5 (speedy/RINGO cell cycle regulator family member E5)
- GPR82 (G protein-coupled receptor 82)
- BTBD18 (BTB domain containing 18)
- GDAP2 (ganglioside induced differentiation associated protein 2)
- SPDYE2 (speedy/RINGO cell cycle regulator family member E2)
- SREK1 (splicing regulatory glutamic acid and lysine rich protein 1)
- BAZ2B (bromodomain adjacent to zinc finger domain 2B)
- TNRC6B (trinucleotide repeat containing adaptor 6B)
- MAP3K2 (mitogen-activated protein kinase kinase kinase 2)
- HYCC2 (hyccin PI4KA lipid kinase complex subunit 2)
- SPATA31G1 (SPATA31 subfamily G member 1)
- SLC60A2 (solute carrier family 60 member 2)
- PROX2 (prospero homeobox 2)
- PUS7L (pseudouridine synthase 7 like)
- ATRX (ATRX chromatin remodeler)
- SPDYE6 (speedy/RINGO cell cycle regulator family member E6)
- ZNF451 (zinc finger protein 451)
- ADAM20 (ADAM metallopeptidase domain 20)
- PBOV1 (prostate and breast cancer overexpressed 1)
- TAS2R30 (taste 2 receptor member 30)
- ZNF460 (zinc finger protein 460)
- C6orf163 (chromosome 6 open reading frame 163)
- MBD5 (methyl-CpG binding domain protein 5)
- N4BP2L2 (NEDD4 binding protein 2 like 2)
- TAS2R46 (taste 2 receptor member 46)
- UBN2 (ubinuclein 2)
- ZNF717 (zinc finger protein 717)
- SUMO4 (small ubiquitin like modifier 4)
- NKTR (natural killer cell triggering receptor)
- ATAD2B (ATPase family AAA domain containing 2B)
- ATXN3 (ataxin 3)
- FSIP2 (fibrous sheath interacting protein 2)
- ANKRD36B (ankyrin repeat domain 36B)
- AGO3 (argonaute RISC catalytic component 3)
- TAS2R50 (taste 2 receptor member 50)
- BRWD3 (bromodomain and WD repeat domain containing 3)
- ANKRD61 (ankyrin repeat domain 61)
- NFAT5 (nuclear factor of activated T cells 5)
- ZNF518A (zinc finger protein 518A)
- GCNT7 (glucosaminyl (N-acetyl) transferase family member 7)
- ZNF782 (zinc finger protein 782)
- POU2F1 (POU class 2 homeobox 1)
- BRWD1 (bromodomain and WD repeat domain containing 1)
- ZNF26 (zinc finger protein 26)
- ZNF207 (zinc finger protein 207)
- TAS2R13 (taste 2 receptor member 13)
- SMG1 (SMG1 nonsense mediated mRNA decay associated PI3K related kinase)
- ANKRD36 (ankyrin repeat domain 36)
- INTS6 (integrator complex subunit 6)
- SLC9C1 (solute carrier family 9 member C1)
- RBM41 (RNA binding motif protein 41)
- ZNF81 (zinc finger protein 81)
- TAS2R31 (taste 2 receptor member 31)
- TAS2R4 (taste 2 receptor member 4)
- ZNF808 (zinc finger protein 808)
- ZNF91 (zinc finger protein 91)
- ZNF852 (zinc finger protein 852)
- MYSM1 (Myb like, SWIRM and MPN domains 1)
- BIRC6 (baculoviral IAP repeat containing 6)
- VPS13C (vacuolar protein sorting 13 homolog C)
- TAS2R19 (taste 2 receptor member 19)
- ZNF506 (zinc finger protein 506)
- TAS2R43 (taste 2 receptor member 43)
- NUFIP2 (nuclear FMR1 interacting protein 2)
- PHIP (PHIP subunit of CUL4-Ring ligase complex)
- SPDYE1 (speedy/RINGO cell cycle regulator family member E1)
- ANKAR (ankyrin and armadillo repeat containing)
- SPDYE16 (speedy/RINGO cell cycle regulator family member E16)
- NOTCH2NLA (notch 2 N-terminal like A)
- CD200R1L (CD200 receptor 1 like)
- HELZ (helicase with zinc finger)
- ARL13A (ARF like GTPase 13A)
- PRSS48 (serine protease 48)
- RPA4 (replication protein A4)
- C11orf65 (chromosome 11 open reading frame 65)
- GPR18 (G protein-coupled receptor 18)
- HAPSTR1 (HUWE1 associated protein modifying stress responses)
- ZNF124 (zinc finger protein 124)
- RC3H1 (ring finger and CCCH-type domains 1)
- TAS2R20 (taste 2 receptor member 20)
- SPDYE9 (speedy/RINGO cell cycle regulator family member E9)
- GPR52 (G protein-coupled receptor 52)
- USP45 (ubiquitin specific peptidase 45)
- POU5F2 (POU domain class 5, transcription factor 2)
- ARL17A (ARF like GTPase 17A)
- ATAD5 (ATPase family AAA domain containing 5)
- DGKH (diacylglycerol kinase eta)
- TYW5 (tRNA-yW synthesizing protein 5)
- EBLN2 (endogenous Bornavirus like nucleoprotein 2)
- TAS2R3 (taste 2 receptor member 3)
- PLEKHA3 (pleckstrin homology domain containing A3)
- PHC3 (polyhomeotic homolog 3)
- LCOR (ligand dependent nuclear receptor corepressor)
- ZNF891 (zinc finger protein 891)
- ARID1B (AT-rich interaction domain 1B)
- KMT2C (lysine methyltransferase 2C)
